Set: PYRITHIONE
Species: Homo sapiens
Database: Harmonizome dataset DGIdb Drug Targets 2026
Link: https://dgidb.org/results?searchType=drug&searchTerms=PYRITHIONE
Set type: drug
Association: protein-drug associations by data aggregation and curation
Measurement: association by data aggregation

Genes (11):
- GFER (growth factor, augmenter of liver regeneration)
- KAT2A (lysine acetyltransferase 2A)
- HSP90AA1 (heat shock protein 90 alpha family class A member 1)
- GLP1R (glucagon like peptide 1 receptor)
- SMAD3 (SMAD family member 3)
- ATXN2 (ataxin 2)
- IDH1 (isocitrate dehydrogenase (NADP(+)) 1)
- KDM4A (lysine demethylase 4A)
- GMNN (geminin DNA replication inhibitor)
- VDR (vitamin D receptor)
- EHMT2 (euchromatic histone lysine methyltransferase 2)
